Organism: Homo sapiens
Source: Harmonizome dataset DisGeNET Gene-Phenotype Associations
Set type: phenotype
Association: gene-phenotype associations curated from genetic association studies
Measurement: genetic association by data aggregation from genome-wide association and other genetic association studies

Genes (27):
ABCC9, ACHE, ACTN3, ADGRE2, ADGRE5, AQP4, ATP2A1, BCHE, CBS, COL13A1, CSH1, CSH2, CX3CR1, CYP2D6, ERCC8, HSPA9, IGF2, IL1A, IL6, MED23, MSTN, POLE3, RPE, RYR1, SLC2A4,
SOD1, VEGFA

Set: Fatigability
Link: https://www.disgenet.org/browser/0/1/0/C0231230
